# telomeric repeat-containing RNA binding

Organism: Rattus norvegicus
Source: Gene Ontology annotations
Aspect: molecular function
Evidence codes: IEA electronic annotation; ISO sequence orthology

Binding to long non-coding RNA molecules transcribed from subtelomeric regions in most eukaryotes. Telomeric repeat-containing RNA (TERRA) molecules consist of subtelomeric-derived sequences and G-rich telomeric repeats.

Genes annotated directly (3):
- Trir (telomerase RNA component interacting RNase): enables, IEA
- Hnrnpa1 (heterogeneous nuclear ribonucleoprotein A1): enables, ISO
- Kdm1a (lysine demethylase 1A): enables, ISO

Identifier: GO:0061752
Synonyms: TERRA binding
Parent terms: is a RNA binding
